Organism: Schizosaccharomyces pombe
Source: Gene Ontology annotations
Aspect: cellular component
Evidence codes: EXP inferred from experiment; IBA biological aspect of ancestor; IDA direct assay; IEA electronic annotation; NAS non-traceable author statement

Genes annotated directly (6):
- sfc1: part of, IDA PMID:10906331; EXP PMID:23921640; NAS PMID:23921640; IEA; 1 more
- sfc3: part of, IDA PMID:10906331; NAS PMID:23921640; IEA; IBA
- sfc4: part of, IDA PMID:10906331; NAS PMID:23921640; IBA
- sfc6: part of, IDA PMID:10906331; NAS PMID:23921640; IBA
- sfc7 (TFIIIC subunit Sfc7): part of, NAS PMID:23921640; IBA
- sfc9: part of, NAS PMID:23921640; IEA; IBA

GO term: transcription factor TFIIIC complex
A heterotrimeric transcription factor complex that is involved in regulating transcription from RNA polymerase III (Pol III) promoters. TFIIIC contains three conserved subunits that associate with the proximal Pol III promoter element, and additional subunits that associate with sequence elements downstream of the promoter and are more diverged among species. It also functions as a boundary element to partition genome content into distinct domains outside Pol III promoter regions.
Identifier: GO:0000127
Parent terms: is a RNA polymerase III transcription regulator complex
